Relations of Homo sapiens PARD3 in curated interaction databases, through Pathway Commons

PARD3 interacts with ACE2 (IntAct/BioGRID) [PMID 34835087, 888800000366]; ACTR2 (BioGRID) [PMID 34079125]; ADGRL2 (BioGRID) [PMID 34079125]; AFDN (BioGRID) [PMID 34079125]; AKR7L (BioGRID) [PMID 33961781]; AMOT (BioGRID) [PMID 16678097, 34079125]; AMOTL1 (BioGRID) [PMID 34079125]; AMOTL2 (IntAct/BioGRID) [PMID 24255178]; ANKRD26 (BioGRID) [PMID 34079125]; ANP32E (BioGRID) [PMID 18685789]; AP3M1 (BioGRID) [PMID 34079125]; APC (BioGRID) [PMID 34079125]; ARF1 (BioGRID) [PMID 35844135]; ARF5 (BioGRID) [PMID 35844135]; ARF6 (BioGRID) [PMID 34079125, 35844135]; ARHGAP17 (BioGRID) [PMID 16678097]; ARHGAP21 (BioGRID) [PMID 34079125]; ARHGAP29 (BioGRID) [PMID 34079125]; ARHGAP32 (BioGRID) [PMID 34079125]; ARHGAP39 (BioGRID) [PMID 34079125]; ARHGEF18 (BioGRID) [PMID 34079125]; ARL13B (BioGRID) [PMID 35844135]; ARPC2 (IntAct/DIP) [PMID 23263278]; ATP1A1 (BioGRID) [PMID 34079125]; ATP2A2 (BioGRID) [PMID 34079125].
PARD3 interacts with ATP2B1 (BioGRID) [PMID 34079125]; BRAF (BioGRID) [PMID 34079125]; BRPF3 (BioGRID) [PMID 31753913]; C11orf52 (BioGRID) [PMID 34079125]; CAMLG (HPRD) [PMID 16243292]; CAV1 (BioGRID) [PMID 34079125]; CC2D1A (BioGRID) [PMID 34079125]; CCDC85A (BioGRID) [PMID 33961781]; CCDC85C (BioGRID) [PMID 34079125]; CCDC88A (IntAct/BioGRID) [PMID 14676191, 34079125]; CCDC88C (BioGRID) [PMID 34079125]; CCNF (BioGRID) [PMID 36114006]; CCSER2 (BioGRID) [PMID 34079125]; CDC42 (IntAct/BioGRID/HPRD) [PMID 10934474, 26496610, 31871319]; CDC42BPA (BioGRID) [PMID 34079125]; CDH1 (BioGRID) [PMID 25468996]; CDH2 (BioGRID) [PMID 34079125]; CDH5 (IntAct) [PMID 17057644]; CEP19 (IntAct/BioGRID) [PMID 26638075]; CEP89 (BioGRID) [PMID 34079125]; CFTR (IntAct) [PMID 36012204]; CIT (BioGRID) [PMID 31586073]; CPNE8 (BioGRID) [PMID 34079125]; CSK (IntAct) [PMID 17053785]; CTNNA1 (IntAct/BioGRID) [PMID 17057644, 34079125, 37381005].
PARD3 interacts with CTNNB1 (IntAct/DIP/BioGRID) [PMID 17057644, 25241761, 25344754, 27684187, 34079125]; CTNND1 (BioGRID) [PMID 34079125]; CXADR (BioGRID) [PMID 34079125]; CYLD (BioGRID) [PMID 34079125]; DCAF7 (IntAct/BioGRID) [PMID 14676191, 27173435]; DEPDC1B (BioGRID) [PMID 34079125]; DIRAS3 (BioGRID) [PMID 34079125]; DLG1 (BioGRID) [PMID 34079125]; DLG5 (BioGRID) [PMID 34079125]; DNAJC5 (BioGRID) [PMID 33957083]; DNMBP (BioGRID) [PMID 34079125]; DSG2 (BioGRID) [PMID 34079125]; DST (BioGRID) [PMID 34079125]; DTNA (BioGRID) [PMID 34079125]; DVL1 (BioGRID) [PMID 34079125]; DVL2 (BioGRID) [PMID 36398662]; DYNLL1 (HPRD) [PMID 14760703]; DZIP1 (BioGRID) [PMID 34079125]; EBAG9 (BioGRID) [PMID 34079125]; ECT2 (BioGRID) [PMID 15254234]; EFNB2 (BioGRID) [PMID 34079125]; EFR3A (BioGRID) [PMID 34079125]; EFR3B (BioGRID) [PMID 34079125]; EGFR (IntAct/BioGRID) [PMID 35384245]; EGLN3 (BioGRID) [PMID 26972000].
PARD3 interacts with EIF1B (IntAct) [PMID 17353931]; ENTR1 (BioGRID) [PMID 34079125]; EPB41L4A (BioGRID) [PMID 34079125]; EPB41L5 (BioGRID) [PMID 34079125]; EPHA1 (IntAct/BioGRID) [PMID 35384245]; EPHA2 (BioGRID) [PMID 34079125]; EPHA3 (IntAct/BioGRID) [PMID 35384245]; EPHA4 (IntAct/BioGRID) [PMID 35384245]; EPHA5 (IntAct/BioGRID) [PMID 35384245]; EPHA7 (IntAct/BioGRID) [PMID 35384245]; ERBIN (BioGRID) [PMID 34079125]; ESR1 (IntAct/BioGRID) [PMID 31527615]; ESR2 (BioGRID) [PMID 29509190]; F11R (IntAct/BioGRID/HPRD) [PMID 11447115, 12953056, 17057644]; FAM131B (BioGRID) [PMID 34079125]; FAM171A1 (BioGRID) [PMID 34079125]; FAM171B (BioGRID) [PMID 34079125]; FARP1 (BioGRID) [PMID 34079125]; FGFR1 (IntAct/BioGRID) [PMID 18022941, 35384245]; FLOT1 (BioGRID) [PMID 34079125]; FLOT2 (BioGRID) [PMID 34079125]; FOXN2 (IntAct) [PMID 15782111]; FRS2 (BioGRID) [PMID 34079125]; GAB1 (BioGRID) [PMID 22883624, 34079125]; GJA1 (BioGRID) [PMID 34079125].
PARD3 interacts with HDLBP (BioGRID) [PMID 36244648]; HNRNPL (BioGRID) [PMID 28611215]; HRAS (BioGRID) [PMID 30639242]; HSPA5 (IntAct/BioGRID) [PMID 30021884]; HSPA6 (BioGRID) [PMID 18685789]; HSPA8 (BioGRID) [PMID 18685789]; HSPD1 (BioGRID) [PMID 18685789]; HTT (IntAct/DIP) [PMID 25942483]; IGHA1 (IntAct) [PMID 15174051]; IMMP2L (IntAct/BioGRID) [PMID 31617661]; INSC (HPRD) [PMID 16458856]; IRS4 (BioGRID) [PMID 34079125]; JAM2 (IntAct/BioGRID) [PMID 12953056, 17057644]; JAM3 (IntAct/BioGRID) [PMID 12953056, 17057644]; JCAD (BioGRID) [PMID 34079125]; JUP (BioGRID) [PMID 34079125]; KCNK3 (IntAct) [PMID 36012204]; KIAA1217 (BioGRID) [PMID 34079125]; KIAA1549 (BioGRID) [PMID 34079125]; KIAA1671 (BioGRID) [PMID 34079125]; KIDINS220 (BioGRID) [PMID 34079125]; KIF14 (BioGRID) [PMID 34079125]; KIF20A (BioGRID) [PMID 31586073]; KIF7 (BioGRID) [PMID 34079125]; KIRREL1 (BioGRID) [PMID 34079125].
PARD3 interacts with KPNA4 (BioGRID) [PMID 18685789]; KRAS (BioGRID) [PMID 30639242, 34079125]; LAMTOR1 (BioGRID) [PMID 34079125]; LATS1 (IntAct/BioGRID) [PMID 24255178, 26116754, 34079125]; LATS2 (BioGRID) [PMID 24255178]; LCK (BioGRID) [PMID 34079125]; LIMK2 (IntAct/HPRD) [PMID 16505165, 17053785]; LLGL1 (IntAct/BioGRID) [PMID 14676191, 34079125]; LMO7 (BioGRID) [PMID 34079125]; LSR (BioGRID) [PMID 34079125]; LYN (BioGRID) [PMID 34079125]; LZTS2 (BioGRID) [PMID 29395067, 34079125]; MAGI1 (IntAct/BioGRID) [PMID 28514442, 34079125]; MAGI3 (BioGRID) [PMID 34079125]; MAP4K4 (BioGRID) [PMID 34079125]; MARK2 (BioGRID) [PMID 22883624, 34079125]; MARK3 (BioGRID) [PMID 34079125]; MARVELD2 (BioGRID) [PMID 34079125]; MEX3B (BioGRID) [PMID 29395067]; MKRN2 (BioGRID) [PMID 32460013]; MMGT1 (IntAct/BioGRID) [PMID 26496610]; MPDZ (BioGRID) [PMID 33961781]; MTMR12 (BioGRID) [PMID 34079125]; MYBPC3 (IntAct) [PMID 21569246]; MYC (BioGRID) [PMID 29467282].
PARD3 interacts with MYL6 (BioGRID) [PMID 33961781]; MYO1B (BioGRID) [PMID 34079125]; NECTIN1 (HPRD) [PMID 12515806]; NECTIN2 (BioGRID) [PMID 34079125]; NECTIN3 (BioGRID/HPRD) [PMID 12515806]; NF2 (BioGRID) [PMID 34079125]; NOTCH2 (BioGRID) [PMID 34079125]; NTRK2 (IntAct/BioGRID) [PMID 35384245]; NTRK3 (IntAct/BioGRID) [PMID 35384245]; NUMB (BioGRID) [PMID 34079125]; OCLN (BioGRID) [PMID 34079125]; PAK4 (BioGRID) [PMID 34079125]; PALS1 (IntAct) [PMID 33864728]; PARD3B (BioGRID) [PMID 34079125]; PARD6A (BIND/IntAct/DIP/BioGRID) [PMID 11257119, 12459187, 14676191, 17057644, 22883624, 25942483 and 1 more]; PARD6B (BIND/IntAct/BioGRID/HPRD) [PMID 12459187, 14676191, 26186194, 26496610, 28514442, 33961781 and 2 more]; PARD6G (BIND/IntAct/BioGRID) [PMID 12459187, 14676191, 34079125]; PATJ (BioGRID/HPRD) [PMID 17235357, 34079125]; PDLIM7 (BioGRID) [PMID 34079125]; PFKP (BioGRID) [PMID 18685789]; PHACTR4 (BioGRID) [PMID 34079125]; PHLDB2 (BioGRID) [PMID 34079125]; PKN2 (BioGRID) [PMID 34079125]; PKP2 (BioGRID) [PMID 34079125]; PKP4 (BioGRID) [PMID 34079125].
PARD3 interacts with PLCB1 (BIND/HPRD) [PMID 15782111]; PLCB3 (BIND/IntAct/HPRD) [PMID 15782111]; PLCH1 (BioGRID) [PMID 34079125]; PLEKHA1 (BioGRID) [PMID 34079125]; PLEKHA4 (BioGRID) [PMID 31091453]; PLEKHA5 (BioGRID) [PMID 34079125]; PLEKHA6 (BioGRID) [PMID 34079125]; PLEKHA7 (BioGRID) [PMID 34079125]; PLK1 (BioGRID) [PMID 34079125]; PNMA1 (BIND/IntAct/BioGRID/HPRD) [PMID 14676191]; PNMA2 (IntAct/BioGRID) [PMID 14676191]; PPAN (BioGRID) [PMID 34079125]; PPFIBP1 (BioGRID) [PMID 34079125]; PPP1CA (IntAct/BioGRID) [PMID 26116754, 28330616]; PPP1CB (IntAct/BioGRID) [PMID 26496610]; PPP1R13B (BioGRID) [PMID 34079125]; PRKAA2 (IntAct/BioGRID) [PMID 32707033]; PRKACA (BioGRID) [PMID 33957083]; PRKCG (HPRD) [PMID 14676191]; PRKCI (BIND/IntAct/BioGRID/HPRD) [PMID 12459187, 14676191, 22883624, 31980649, 34079125, 35831314]; PRKCZ (IntAct/BioGRID) [PMID 12459187, 31980649]; PSENEN (BioGRID) [PMID 33961781]; PSMC3 (IntAct/BioGRID) [PMID 26186194, 28514442, 33961781]; PSME2 (BioGRID) [PMID 18685789]; PSME3 (BioGRID) [PMID 18685789].
PARD3 interacts with PTPN13 (BioGRID) [PMID 34079125]; PTPN14 (BioGRID) [PMID 34079125]; PTPRG (BioGRID) [PMID 34079125]; RAB11A (DIP) [PMID 25942483]; RAB35 (BioGRID) [PMID 34079125]; RAC1 (BioGRID) [PMID 31871319]; RAC2 (BioGRID) [PMID 31871319]; RAC3 (BioGRID) [PMID 31871319]; RAF1 (BioGRID) [PMID 36244648]; RAPGEF6 (BioGRID) [PMID 34079125]; RASAL2 (BioGRID) [PMID 34079125]; RASSF10 (IntAct/BioGRID) [PMID 24366813]; RASSF7 (IntAct/BioGRID) [PMID 26186194, 28514442, 34079125]; RASSF8 (IntAct/BioGRID) [PMID 14676191, 26186194, 26496610, 28514442, 33961781, 34079125]; RASSF9 (IntAct/BioGRID) [PMID 24366813]; RHOA (BioGRID) [PMID 31871319]; RHOB (BioGRID) [PMID 31871319, 34079125]; RHOC (BioGRID) [PMID 31871319]; RHOD (BioGRID) [PMID 31871319]; RHOF (BioGRID) [PMID 31871319]; RHOG (BioGRID) [PMID 31871319]; RHOH (BioGRID) [PMID 31871319]; RHOJ (BioGRID) [PMID 31871319]; RHOQ (BioGRID) [PMID 31871319]; RHOU (BioGRID) [PMID 31871319].
PARD3 interacts with RHOV (BioGRID) [PMID 31871319]; RND1 (BioGRID) [PMID 31871319]; RND2 (BioGRID) [PMID 31871319]; RND3 (BioGRID) [PMID 31871319]; RNF43 (BioGRID) [PMID 34702444]; ROR2 (BioGRID) [PMID 34079125]; RPS18 (BioGRID) [PMID 18685789]; RPS3 (BioGRID) [PMID 18685789]; SCRIB (BioGRID) [PMID 34079125]; SEPTIN7 (BioGRID) [PMID 34079125]; SFN (IntAct/BioGRID) [PMID 15778465, 36931259]; SH3BP4 (BioGRID) [PMID 34079125]; SHROOM3 (BioGRID) [PMID 34079125]; SIAH1 (BioGRID) [PMID 21109632]; SIPA1L1 (BioGRID) [PMID 34079125]; SIPA1L2 (BioGRID) [PMID 34079125]; SIPA1L3 (BioGRID) [PMID 34079125]; SLC12A2 (BioGRID) [PMID 34079125]; SLC38A2 (BioGRID) [PMID 34079125]; SLC39A14 (BioGRID) [PMID 34079125]; SLC3A2 (BioGRID) [PMID 34079125]; SLC6A15 (BioGRID) [PMID 34079125]; SLC7A5 (BioGRID) [PMID 34079125]; SMAD1 (BioGRID) [PMID 12650946]; SMAD2 (BioGRID) [PMID 12650946].
PARD3 interacts with SMAD3 (BioGRID/HPRD) [PMID 12650946]; SMAD4 (BioGRID/HPRD) [PMID 12650946]; SMAD7 (BioGRID/HPRD) [PMID 12650946]; SNAP23 (BioGRID) [PMID 34079125]; SORBS1 (BioGRID) [PMID 34079125]; SQSTM1 (BioGRID) [PMID 30581152]; STK11 (IntAct) [PMID 14676191]; STX4 (BioGRID) [PMID 34079125]; STX7 (BioGRID) [PMID 34079125]; TANC1 (BioGRID) [PMID 34079125]; TBKBP1 (BioGRID) [PMID 34079125]; TCHP (BioGRID) [PMID 34079125]; TIAM1 (IntAct/DIP/HPRD) [PMID 15723052, 17053785, 23263278]; TIAM2 (HPRD) [PMID 15723051]; TJP1 (BioGRID) [PMID 11257119, 34079125]; TJP2 (BioGRID) [PMID 34079125]; TMEM17 (IntAct/BioGRID) [PMID 26638075]; TP53 (IntAct) [PMID 22653443]; TP53BP2 (IntAct/DIP/BioGRID) [PMID 23606740, 24366813, 25344754, 28400336, 34079125]; TRIM25 (BioGRID) [PMID 29117863]; TRIM67 (BioGRID) [PMID 36215168]; TRIO (BioGRID) [PMID 34079125]; TRIP13 (BioGRID) [PMID 34079125]; TTN (IntAct/BioGRID) [PMID 23414517]; UACA (BioGRID) [PMID 34079125].
PARD3 interacts with UNC5B (BioGRID) [PMID 34079125]; USP54 (BioGRID) [PMID 34079125]; USP6NL (BioGRID) [PMID 34079125]; UTRN (BioGRID) [PMID 34079125]; VANGL1 (BioGRID) [PMID 34079125]; VANGL2 (BioGRID) [PMID 34079125]; VAPA (IntAct/BioGRID) [PMID 26496610]; VASP (BioGRID) [PMID 34079125]; VHL (BioGRID) [PMID 17101696]; VIRMA (BioGRID) [PMID 29507755]; WDR6 (BioGRID) [PMID 34079125]; YAF2 (HPRD) [PMID 12459187]; YAP1 (IntAct/BioGRID) [PMID 24255178]; YWHAB (IntAct/BioGRID/HPRD) [PMID 14676191, 15324660, 17353931, 24255178, 28514442, 33961781 and 2 more]; YWHAE (IntAct/BioGRID) [PMID 17979178, 34079125, 35271311, 36931259]; YWHAG (IntAct/BioGRID/HPRD) [PMID 15324660, 17353931, 28514442, 33961781, 35271311, 36931259]; YWHAH (IntAct/BioGRID/HPRD) [PMID 14676191, 17979178, 26496610, 28514442, 33961781, 35271311 and 1 more]; YWHAQ (IntAct/BioGRID) [PMID 28514442, 33961781, 35271311, 36931259]; YWHAZ (BIND/IntAct/BioGRID/HPRD) [PMID 14676191, 15161933, 28514442, 33961781, 35271311, 36931259]; ZDHHC5 (BioGRID) [PMID 34079125]; ZDHHC8 (BioGRID) [PMID 34079125]; ZFPL1 (BioGRID) [PMID 34079125]; ZRANB1 (BioGRID) [PMID 35944360].
PARD3 is in a complex with ARHGAP17 (CORUM) [PMID 16678097]; CDH5 (CORUM) [PMID 17057644]; CTNNB1 (CORUM) [PMID 17057644]; GPSM2 (CORUM) [PMID 16458856]; HOOK2 (CORUM) [PMID 27624926]; INSC (CORUM) [PMID 16458856]; KIF3A (CORUM) [PMID 15048131]; KIF3B (CORUM) [PMID 15048131]; PALS1 (CORUM) [PMID 12545177]; PARD6A (IntAct/CORUM) [PMID 12545177, 14681455, 15048131, 15782111, 17057644, 18005931 and 1 more]; PARD6B (IntAct/CORUM) [PMID 12725730, 14681455, 18005931]; PARD6G (IntAct) [PMID 14681455, 18005931]; PLCB1 (CORUM) [PMID 15782111]; PLCB3 (CORUM) [PMID 15782111]; PRKCI (IntAct/CORUM) [PMID 12725730, 14681455, 15048131, 16678097, 18005931, 27624926]; PRKCZ (IntAct) [PMID 14681455, 18005931].